# autosomal dominant primary microcephaly 26

Organism: Danio rerio
Source: Alliance of Genome Resources disease annotations
Evidence codes: IEA electronic annotation

A primary microcephaly that is characterized by progressive microcephaly beginning at birth and associated with global developmental delay with variably impaired intellectual development and that has material basis in heterozygous mutation in the LMNB1 gene on chromosome 5q23.

Associated genes (1):
- lmnb1 (lamin B1): implicated via orthology, IEA based on LMNB1 (Hsa)

Identifier: DOID:0051037
Synonyms: LMNB1-RELATED PRIMARY MICROCEPHALY; MCPH26; MICROCEPHALY 26, PRIMARY, AUTOSOMAL DOMINANT; primary autosomal dominant microcephaly 26
Parent terms: is a autosomal dominant primary microcephaly
